stress resistance: increased (ethanol)
Saccharomyces cerevisiae S288C, Saccharomyces Genome Database phenotype annotations

Parent terms: is a stress resistance: increased

Genes whose perturbation gives this phenotype (1):
- ATH1 (alpha,alpha-trehalase ATH1): null, classical genetics, stationary, 5-fold increase in the number of surviving colonies when cells at the 41 hour time point were expose PMID:8633854
